Organism: Homo sapiens
Source: Gene Ontology annotations
Aspect: biological process
Evidence codes: IEA electronic annotation; ISS sequence or structural similarity

Genes annotated directly (3):
- ITGB3 (integrin subunit beta 3): involved in, IEA
- DDIT3 (DNA damage inducible transcript 3): involved in, IEA
- FER (FER tyrosine kinase): involved in, ISS; IEA

Further genes annotated to more specific terms (25):
CBL, CCNA2, CORO1B, CREB1, ERRFI1, HAS1, HAS2, HDAC1, HSP90AA1, HYAL1, IQGAP1, MARS1, MIR1298, MIR4632, MTSS2, PDGFB, PDGFD, PDGFRB, PDGFRL, PTPN1, RDX, SMAD3, SYAP1, TGFB1, TLR4

GO term: response to platelet-derived growth factor
Any process that results in a change in state or activity of a cell or an organism (in terms of movement, secretion, enzyme production, gene expression, etc.) as a result of a platelet-derived growth factor stimulus.
Identifier: GO:0036119
Synonyms: response to PDGF stimulus; response to platelet-derived growth factor stimulus
Parent terms: is a response to growth factor
Child terms with annotated genes: cellular response to platelet-derived growth factor stimulus (25)
